Dyskeratosis congenita autosomal recessive
Homo sapiens, Enrichr library Rare Diseases GeneRIF ARCHS4 Predictions

Set type: genes associated with a disease
Resource: https://www.ncbi.nlm.nih.gov/gene/about-generif

Genes (200):
AHCY, LSM4, PYCR1, ATP5MC1, RPL29, TIMM10, FBL, MYBL2, RANBP1, PSMB6, ILF2, DDX39A, RPL18A, MCM3, BANF1, PKMYT1, POLR3G, ZWINT, NOP2, C1QBP, TIMM8A, CTPS1, PSMB2, AIMP2, MDH2,
POLD1, COX6A1, EIF3I, PPIA, MIS18A, CCT7, SLC25A5, HSPD1, POLD2, PSMA2, SNRPD2, RUVBL1, HNRNPF, TUBG1, FARSA, CKS1B, MIF, CDC123, ATP5MF, PTBP1, RSL1D1, SNU13, TOMM40, TSR1, PSMC3,
RRS1, RPL39L, MCM4, PPM1G, LSM7, CENPN, LSM3, HSD17B10, PRDX1, WDR4, PLK1, MCM5, MRPS34, PA2G4, RPL36, NDUFS5, POLR2F, NPM3, PSMA4, GRWD1, TCOF1, HNRNPAB, SNRPA, TXN, GMNN,
PCNA, NIP7, SIVA1, NME1, RCC1, RPS10, MRPL20, MYBBP1A, MCM7, UQCRH, POC1A, XRCC6, SNRPB, SERF2, MRPS15, CHAF1A, RUVBL2, PAICS, PRMT1, IPO4, APRT, ATIC, CDCA5, SKA3, TOMM6,
MRTO4, COA4, CDC25A, PSMB7, SNRPD3, FASTKD4, CDC20, ATAD3A, TMEM147, PHB1, MTHFD1, PSMB5, PSMB1, UBE2T, PSMA5, RRP9, NAA10, POLR2E, MRPL11, GPATCH4, SLIRP, CCT3, EIF5A, TIMM13, RPS3,
CDC6, E2F1, GRPEL1, POLR2H, CCNA2, TK1, SRM, CCT5, PSMG1, RFC3, WDR77, SNRNP25, STRA13, NTMT1, RPS5, TUFM, TOMM5, ADRM1, SNRPF, PRPS1, SNRPG, PHB2, NOLC1, MRPL21, EEF1E1,
GINS2, LYAR, APEX1, SNRPC, AURKAIP1, C11orf98, MCM2, SSBP1, CCDC137, NUDT5, MRPL28, AURKB, MRPL37, TIMCC, EIF6, POP7, NPM1, PSMA7, RAN, NDUFAB1, CCDC86, PARK7, MRPL14, NOB1, MRPL12,
NOP16, CDC45, RPL8, PRELID1, EIF4EBP1, TOMM22, IMPDH2, RPL35, MRPS7, MRPL13, CCNB1, PES1, FEN1, NUDC, CCT4, TRMT112, CCT6A, EBNA1BP2, RNASEH2A, STOML2, UBE2L3, IFRD2, BTF3, NME2, MRPL51
